Organism: Homo sapiens
Source: TFLink, small- and large-scale evidence (part 1 of 5)

Targets (14629):
MACC1, PLA2G15, CCNYL1, BNIP5, ME2, TSNAXIP1, SMG7, SETD5, PVALEF, MRPS6, NYAP1, DPP7, FADD, PPIL4, MYPN, SLCO6A1, NUAK2, ADAP2, REEP4, CEACAM1, RITA1, SLC45A4, MCPH1, ZNF397, BCL2,
ZNF850, ZNF502, ZNF624, KHDC4, LDB1, HSP90B1, FBP1, RGS3, FAM217B, TRAF3, TRABD2B, DCAF11, ARHGAP28, POLR3D, SYCE1L, ZC3H8, CNTFR, IFT43, ATP2A3, EBNA1BP2, CASTOR2, VASH2, NFU1, USP32, NPC2,
GFI1B, RHBDD1, ANKRD34B, MTBP, TSC1, SIAH1, SUPT4H1, LPAR3, FAM220A, JADE2, CHURC1-FNTB, MEIKIN, ZNF530, ZC3H18, ABLIM3, TPK1, C20orf203, CDC6, RBPJ, XKR8, DOT1L, ADGRG2, PLA2G2E, CDYL2, TRAM1L1,
CETP, WIPF1, MYZAP, PDE4B, APBA3, PPIC, ALPP, SPDEF, HNRNPUL2-BSCL2, CLSTN3, KLK6, POU6F2, CACNB3, EPSTI1, CCNG1, PPP2R1B, IL17D, TMEM256, ERLIN1, ANO10, MCOLN1, GMCL1, ZNF48, CTSH, UMODL1,
RPL9, RFX3, SOD1, SHPRH, LRRC14B, SYN2, ASPDH, SHLD1, MAPK14, EHBP1, CPSF2, CCDC12, TIMM10B, PRRC1, PLEKHD1, FXR2, CEP44, TSTD3P, ACSS1, BHLHA15, CD151, SOX13, ARNT, BTNL9, TBC1D13,
ARMC7, PRDM2, WFIKKN1, TMEM145, HERC3, FAM120B, RHOG, LTO1, FGF14, ATP13A1, WSB2, DAB1, B3GALNT2, SDF2, CSRNP3, C5orf34, BOD1L1, COX5B, SKP1, ZNF500, NFYA, PITX2, RNF145, SLF2, DDX56,
RPL6, CEP164, TTI2, NOA1, LRRC27, H2BC11, TMEFF1, TRIM23, SEC63, CEP350, PPIL6, CEBPB, ATP6V0C, MLYCD, GFM1, C7orf25, SNX15, BAZ2B, TESC, GPSM3, HDHD2, GMNN, CDKN1A, CTSF, WDR55,
KRTAP19-1, EFNB2, ACVR1, TRIM7, PARP3, VARS2, UBD, TCERG1L, OCIAD2, IGF1R, ARID1A, ZNF383, ST6GALNAC6, PCMT1, MTHFD2L, THBS4, PHC2, B4GALNT1, BTBD6, DIPK2A, HAUS1, FGF12, SNCB, KCNK5, NFKBID,
INKA2, GLI1, OST4, UQCR11, TAMM41, HTR2A, SPDYA, UBE2G2, MRPL24, TMEM169, TTYH1, MTMR2, VAC14, RBPMS2, IMP4, KIRREL3, S1PR5, ALOX12B, ZNF343, HSPB6, USH1C, ZBED1, CNIH4, ECE2, HIF1AN,
YIPF5, PRDX4, NTRK1, TMEM54, HYDIN, PCBD2, DCAF8, FZD9, UHRF2, PJA1, SERPINA3, FERMT2, KRTAP10-7, DBR1, CFAP73, CCDC88A, MKNK2, LAMC1, UBE3A, RSPH6A, FDFT1, PRSS48, INPP4B, C4orf46, SERF2,
FABP1, PTP4A1, RUNDC3B, CAMSAP3, ZCCHC10, TTC28, LIPA, CPNE6, IFIT3, FAM162A, RPS16, ALG1L2, KRABD5, RNF128, C12orf60, TPD52L1, DCSTAMP, ZNF117, PGAM5, ZNF773, ACVRL1, CFAP251, CD22, RGN, RFXANK,
SLC35A3, B3GALT4, SLC5A3, PTGR2, GCN1, WDR31, UGT1A8, BCL10, ZNF180, PBOV1, ANKRD9, TMEM144, CHEK2, MED30, PPP2R5D, CYB5D2, FZD4, EZH2, ADGRE3, FAM169A, STX16-NPEPL1, RAD50, TIMM17B, WWC1, HCK,
SGSM2, AGTPBP1, ZNF585A, SYNE4, PIR, SHQ1, PPM1E, NRAS, RTBDN, NMNAT3, MPDZ, DENND1A, PTPRG, ZPBP, MAP4K1, MDGA2, ZNF563, TM9SF2, COMMD3-BMI1, SYVN1, ACAD9, CASP7, QSOX2, EXPH5, CDIN1,
DENND6B, DLX1, CRABP2, ZC3H12A, INTS9, GK5, IGDCC3, HDHD5, CYP1B1, RETREG1, BAHCC1, SNX30, SLC2A10, C5orf22, CHST11, ZNF90, PTPRCAP, DLL4, DOK7, ZNF566, CENPBD1P, NKAIN3, PTPRA, DYRK4, RHEBL1,
RAP1A, KCNIP2, WDR38, RASA4B, CFAP99, JAM3, TMEM271, SH3D19, ATG9B, COPS9, PODNL1, ERCC3, VPS50, PRR29, KCNT1, PREX2, LARS1, TARBP2, TTBK2, PDIK1L, TTPA, RTRAF, EGF, SLC9B1, CCDC88C,
DUSP11, MTFR1L, ZNF318, CCND1, SNRNP40, COIL, GCA, ARFGAP3, MLXIP, KRT5, IMPACT, RXRG, TTC17, USP24, PRR35, C6orf52, C19orf38, ZBBX, ZFYVE21, ETF1, SELENOP, TRIM14, RUBCN, MARCHF6, ADGRE2,
FANK1, ATP11C, ATP6V1F, PDE2A, FBXO31, MCC, ANKRD35, RRP9, NFATC1, GDAP2, ERF, SCRN3, ANO5, LMBR1, OPA1, PDLIM2, VAMP4, PPARD, SCN3B, VPS53, MGAT5B, KIF21A, STK10, INS-IGF2, C1D,
MAGED2, NUDT22, POLD2, RIOK2, SAMD4A, ARL8A, SPAG1, GPAA1, MARS2, ATG16L1, CXCL17, EVI2B, XPA, CCDC127, AARS1, AVEN, PAK6, RPL26L1, KCNH1, SPACA3, MTA2, NADK, UAP1L1, BCKDK, ZMIZ1,
CBR1, CPQ, RAD51B, BICD1, MRPL15, KIF2A, CYP17A1, ACP7, SGK1, NAP1L1, MGP, CFAP184, PRP4K, PCYT1A, L2HGDH, PRKAB2, TECPR1, TMEM44, TAS2R14, VPS25, PPM1A, UBE2D2, NRBP2, TM9SF3, RND3,
EBF2, CD274, COMMD4, FNTB, SEC24A, HLCS, IGLJ6, SALL4, THYN1, SMIM8, PLAAT2, SMIM15, ATP6V0E1, AK3, DUT, VAMP5, ASB4, MAP3K8, RBM15, EIF3F, EPHA1, SHD, NTSR1, LZTFL1, CCR3,
EBF4, ZNF880, OR9A4, KANSL3, FTSJ3, SLC66A3, ZNHIT6, GNPTAB, ZNF483, TMEM181, PEX11G, UBXN2A, AKAP1, ANAPC10, PTPN18, IKZF5, ZSCAN21, ODR4, SLC9A1, TBXT, AP3B2, AMPD2, OVOL1, FFAR3, ANKRD33,
NAF1, CHCHD2, MRPS12, ARAP3, POLR1H, RBM47, NUP35, FOSL2, TSNARE1, SUB1, CACNG5, TFCP2L1, RCE1, ZDHHC21, KMT5A, COXFA4L2, RCC2, PSMC4, ABHD10, AIFM2, NRXN1, MAP4, RFC3, NAV2, C19orf12,
POLR2J, ZNF100, PYGL, UTP25, IRF2, SYNJ1, PSMD8, CTDSPL2, ANXA6, IFNG, MRPS34, CRLS1, PCDH9, GSK3A, SLURP2, DDX55, C1GALT1, NDST1, ATL2, HINT2, SBNO2, NEDD8, PLCL1, PRRG1, SYNDIG1L,
ZNF511-PRAP1, THBS1, GC, PSMB1, PAAF1, CHD7, ARV1, LSG1, NUPR1, CPNE8, ITGB6, GOLGA3, HSCB, TTF1, H3C15, ISLR2, GPD1L, CSTB, CROCC, CPA1, EBPL, POLR1A, CNOT9, GLYCTK, NSD3,
SRP72, TMEM143, ATF6, CLIC4, THPO, UBE2E3, TENT5A, SLC41A3, KLHL28, FAM241B, ODC1, MYCBP2, TINAGL1, DGAT1, DPYSL2, ANXA7, SKA2, JAM2, GDF5, CLCN3, ADGRV1, MANEAL, ABCC6, NDUFV2, TICAM1,
ITCH, ISOC1, ELOVL7, EVPL, SLC25A51, EEF1G, ITGA3, GPKOW, TGFBR3L, ADAR, FKSG49, ZNF581, CDKL5, ZNF613, CDCP2, ZNF385C, KCTD6, RORA, PBX3, CCHCR1, CD9, NUCB1, MAP2K6, PIM2, ZNF445,
IAH1, PRRT1B, PHKA2, NEUROG1, GTF2E2, SPINT2, PREB, ADRB1, BSN, ZKSCAN8, GSR, FGD6, BACH2, ZBTB5, SMAD9, INPP5A, JRK, WDR83OS, BTF3, PCNX3, NMUR1, RAB11B, KNSTRN, NAA35, SLC4A1AP,
ARHGAP11B, NUDC, TTLL6, RAB5IF, STOM, CWC25, KCNN4, TCF4, PIK3C2A, AQP3, NAMPT, GADD45A, MTARC2, GALK1, IL10RB, SAMD11, NOL4, PCDHGB1, TTC39C, SMO, EIF3K, SRCIN1, SNURF, AMN, RAC3,
CTSB, RHCG, C19orf53, TNFAIP2, CPXCR1, XKR7, PDXK, CD19, ADARB1, NDUFB7, CCDC93, NEK6, H2BC21, TET1, TARS2, ARHGEF10, RANBP6, PCSK9, MTHFD1, TM9SF1, ENTREP3, SLC38A12, CENPQ, VASP, PEX26,
YES1, RUNDC3A, ROPN1B, CDC123, TXNIP, DMTF1, NCALD, FDPS, SIPA1L1, PLIN4, CHCHD10, SLC2A13, DNTTIP1, TRNT1, SLC9D1, XRN1, REPS1, DCXR, OGFRL1, CITED4, EZR, CXCL8, APBA1, CREBRF, TGOLN2,
ADAM11, ZNF302, SMOC1, INTS8, CLEC19A, ICE1, PTGES3, OR51E2, SMCR8, SELENOM, ZNF672, QPCTL, ASDURF, RUNX1, MGST2, CEP295NL, SLC25A34, NSUN3, DEMA1, ARFIP2, MICOS10, GNG3, ITM2A, NAA38, ZFAT,
MRPL50, COMMD3, ZBTB11, HOMER2, TUFT1, NCOA1, TCEANC, BCCIP, HNF1B, FAM133B, COQ5, DIO1, RCAN2, AIDA, PITPNC1, OGN, MTDH, HMMR, CFLAR, ERICH6, GAL3ST4, TMBIM1, MT-ND5, HOXA7, PUM1,
TARDBP, ANOS1, AGMAT, ATL3, PPIL2, DNAAF4, PHF5A, UGT1A10, PDCD6, ERP44, CPA4, COMTD1, MCUR1, SYNPO2, SCAF11, BBS9, NPM2, PHOSPHO2, ITSN1, CISH, PTDSS1, SLC38A11, FAM199X, SLK, MAN2B2,
RMC1, TF, CCL4L1, MRPL18, KAT5, HOXB5, PSENEN, ERCC8, KLHL2, TIMM23, TCF15, HNF4A, COLGALT2, LOXL1, AADACL3, BOP1, C15orf61, SRGAP1, ACTL10, NFIL3, MID1, CAPN1, SPESP1, UPK3BL1, PRELID3B,
CYSRT1, HRCT1, FAM50B, HOXB8, EVI5, FGFBP2, LSM7, KIF12, SGPL1, PEX14, TRNP1, LRRC74B, TRMT11, FABP3, ELAVL3, CPTP, C11orf24, TBC1D32, KDM2A, INTS13, FHIP2A, CHMP7, ASB8, TMEM127, CYTH3,
ABCB10, GSG1, HEY2, C9orf78, ZNF623, NCAPH, STARD10, MSLNL, CGB1, PFKFB4, CPS1, PI4KA, PHF21A, HOXA1, SNW1, MSANTD1, RNF31, TAF12, CCT3, BTAF1, RLN2, RPL18A, XYLT2, TMSB4X, FEZ1,
PHKG1, RABEP1, TBL1Y, GPLD1, ZDHHC16, MIEN1, NUTF2, SEL1L3, RNF141, TRUB2, PROCR, MZB1, PDE3A, GMEB2, STK38, SPIN3, PLPP7, STAC2, ATXN7L1, UTP23, TMEM14B, EP400P1, LPXN, RCCD1, GTF3C6,
THOC1, CYB561D1, REX1BD, COPS8, MSTO1, CACTIN, N4BP2, TTC31, PANX2, SMIM31, CDC25C, ZMAT3, MTMR9, HDGFL3, RPL32, ZFP42, TAB1, ZNF597, KLK10, B3GNT5, STON1, XKR9, NBPF14, MAPK8IP3, EIF2D,
DRC12, SRPK2, RASL11A, SLIT2, ATXN2L, CXCL3, TP53BP2, ZNF764, PSME3IP1, GFOD2, PLAUR, DDX11, NUDT5, SNX12, SV2A, MALRD1, PELI2, ZSWIM3, FLYWCH1, SPATS2, PCDHGA3, AGT, MFSD2A, HNRNPUL1, LIF,
ACCS, POLR2F, MRPS33, GLTP, MFSD12, GLG1, GATB, INIP, KLK11, XKR4, TMEM177, MRPS28, ABCF3, CCL19, ARMCX6, SLC43A2, FIGNL1, TEAD2, ENO3, MOV10L1, PKP3, ZBTB7B, HSPBAP1, UBAC2, PFKL,
BCAP31, TCF7L1, PAXIP1, TACR2, ELK1, L3MBTL3, VIL1, POLR2H, UBC, SLC25A53, TUBB3, DNAJB6, MAP2K4, PAX8, RANBP3L, LMTK1, VANGL1, TMEM269, TIFA, DPP9, CITED1, HDC, ZMYND8, ZNF576, BEX5,
SYTL2, OLFML1, MAP4K3, CALM1, IFT172, NBPF15, CIT, RPS23, SLC28A2, STK24, TOGARAM2, TRAPPC2L, P3H3, LIPC, MED26, CDC42EP3, GPATCH2L, MGAT4B, DPH3, TSPYL4, RIGI, C16orf95, EPDR1, TTBK1, KCNK7,
EDEM3, STYXL1, TBC1D25, UBR5, ALYREF, EIF4E3, TRAF2, GAR1, FGD2, HOXB3, RIMKLB, C8orf33, NKD1, CFAP44, EIF3M, THAP1, MICB, ZNF789, PRX, ZNF701, FBF1, MARVELD2, PLPPR2, DYNLRB2, TSPYL1,
ASAP2, TBC1D23, CEMIP2, CYB5D1, DNAJB11, POR, SPOCD1, MON1B, RAB7A, ZNF580, TMED8, SLC7A8, TPBG, WDR43, AQP6, NUP85, ZC3H4, LAPTM4A, SPRING, SPATS2L, CCNL2, ZNF281, BRIX1, RBBP6, FAM110B,
SH2D6, PIP4P2, LHFPL6, HGH1, NELFCD, DYNLT2, ZBTB48, KRTCAP3, TMEM126A, STPG2, PURB, SMIM1, PDE1B, SOCS7, BAD, ST6GAL2, ATP1A1, RNF157, CLDN8, SLC37A1, SLC68A1, PLEKHA3, DDX47, SH3KBP1, NAT1,
MYH9, SAMD9L, ANKRD24, SRR, OCEL1, TRAPPC1, KNCN, PIP5K1B, KLC3, FKBP9, OTUD3, ACO2, RNPC3, DIO2, TDRD15, PIP4K2C, CD55, HOXB13, KCTD21, RPL8, PEX10, ARHGEF7, UNC5CL, KATNAL1, TMEM222,
TIMM22, MST1R, PAFAH2, PRR12, ACOT13, PHGR1, BICRAL, PSMC3IP, INKA1, RAB40C, EIF2B1, ANGEL2, GRHL3, GRK5, MAGEH1, BSPRY, PIGO, AGBL4, CYC1, RNF166, CHTF18, SSBP1, ETNK1, PARS2, TMEM161B,
INPP5D, SARS1, MIS18A, SORBS3, SMAP1, CWF19L1, NSUN7, BCKDHB, ARHGAP8, IGDCC4, PPM1G, ZFPM2, DPH7, FZD1, THSD1, TMEM68, EPHA8, CTDNEP1, JUND, HOOK3, KMT2D, SYT12, P2RX5, MMS19, ANKRD1,
SON, ZZZ3, HIBCH, ZNF589, BLOC1S3, THUMPD2, ZNF611, ACTR1A, ATP5F1B, UBE2N, EPS8, CXCR2, MPG, CLCN4, ALG5, ZAR1L, TXNDC15, KDM4F, MAP1B, IGFL2, LMAN2L, CLNS1A, CDCA4, PDCL, UQCC5,
ELAPOR1, NME3, NDRG4, INSYN1, C1orf53, RNASEH1, MAP1LC3B, TNIP1, TMEM170A, B3GNT2, HMBOX1, DNAJC11, NIPSNAP3A, EXOC8, MORN1, BLVRB, MIPEP, HNRNPDL, HPRT1, ARHGEF39, UBN1, SIN3A, EXOSC3, MT4, AP5S1,
HDAC11, SMCHD1, EGFR, C2orf81, ADCK2, IBA57, DNAAF2, LOXHD1, CD93, ZFP2, OXLD1, WNT9B, GLP1R, SDK1, TMEM267, SPNS2, PRDX3, AHSA1, INSR, ZNF528, ISG20L2, NEU1, CHST8, CCDC18, HECW1,
RALB, OPTN, TTC6, SYS1, RAB11FIP1, ATP5F1C, PIGP, SLC52A3, LARP7, LNP1, RINT1, SYT10, CDKN3, PLD3, TBC1D2, CHAF1A, OBI1, ATF5, BTN2A2, LBX2, NAV1, ANKRD17, KIAA0408, CHMP4C, HSPA4L,
DDAH1, MAB21L3, ERLEC1, GUCY1A2, RPS12, RUFY4, CASP2, CD46, COG2, CALCOCO1, KCNS2, ZBTB7C, LRTOMT, TRIB2, CT62, IFIT2, NASP, VXN, TECR, ID4, PPP2R5E, RNF32, ATP12A, NOXO1, COMMD9,
HOXD11, LENEP, RPP14, DEPDC1, RTTN, PSMD4, ARPC1A, MKRN2OS, CCNK, EBAG9, ZNF827, ZNF620, ZNF41, NCK1, RFX5, CLPSL2, MAP4K4, SKA1, RNASE7, RFC4, NAIF1, PGD, ERLN, OLR1, NCCRP1,
EPHA10, CBFB, SNRPF, SP6, MAP3K4, SERHL2, SLC26A9, ZMPSTE24, PCNP, PFDN6, DUSP16, NPB, DNAH12, STXBP3, GINS4, ZNF845, ZNF749, ALG11, DAPK2, ZSCAN5A, ISG15, NIT1, MCM4, SRSF5, ADAM29,
AHR, GFER, VPS11, NCOR2, ARFGEF1, THAP9, MIDEAS, CNBP, PSMB5, WRAP73, NUBP1, KCTD3, KCTD7, NCS1, PELI3, MEX3A, SEC24D, KRTAP12-1, KRTAP3-1, FUT4, TNFAIP1, NALF2, SLC15A2, RAG2, UBALD1,
SETD9, TCEANC2, KLF3, FBXL16, NKAPD1, TOP2A, MX1, SORT1, ZNF599, CRBN, LRFN2, BRD2, ANKRD36, TMEM59L, KCNJ4, ANKRD18A, CIZ1, LCP2, VAPB, ZNF568, C3orf38, ATP2A1, CNIH1, WAPL, NDOR1,
NAPRT, BAG3, OSBPL10, PDZD7, ARHGAP32, DPPA5, CFAP100, IL1R2, LRP6, PHIP, SPRY3, SEZ6L2, MPI, COLEC11, OTUD6B, LRRK2, ENPP2, CRTC2, CHUK, ACAT1, SNRPG, PPAN, FAM120C, RASEF, IFIT1,
HEXIM1, C21orf91, CSNK1D, MSANTD2, MRPL40, MRPL9, MOCS3, ADAMTS12, NDUFB9, GCLM, HHAT, TUBB6, TSPAN17, CRLF1, ANXA4, NANS, PDE4C, MGAM2, SDHA, RBMS3, SORBS1, ESPN, IGF2BP3, LYPD6B, RHBDF2,
SNRPB, QTGAL, FLCN, KRT2, TMEM255B, RPS3A, CCN2, SCRIB, PGM3, PORCN, STAB1, GPBAR1, VPS13A, KRT8, CYP4X1, THSD8, FAM167B, ARID3B, LHX6, TRAF6, MECR, SLC25A26, A2ML1, PSMD5, EFNA1,
OSER1, ZDHHC1, LRRC49, UNC119, PDGFRB, GALNT14, PRKN, SFMBT1, PLSCR3, VILL, ZNF540, DMAP1, TDH, MFN2, BPNT1, DYRK1A, ZFP36L2, ASAP1, IQSEC3, SANBR, CNGA3, ZFAND2A, CD70, PEDS1, HEATR1,
IFITM10, ROCK2, CLDN4, VEGFC, TMEM243, SH2D4A, CCDC163, SLC16A13, MCTP1, HES2, RIMS3, RBBP9, PSRC1, PIH1D1, NFX1, SLC16A2, HSPA2, MVB12A, XK, BMP7, C22orf46P, FIBP, CDKL2, AHCYL2, MARCHF7,
MPLKIP, KDM5B, ARL1, SORD, CASP3, ZSWIM7, TNFRSF14, RABEP2, SMAP2, ANKRD29, ISCU, LDLRAD1, MIA2, N4BP2L2, CIMIP7, CES3, PTPRF, ATF3, HSPA1A, KIF26B, ITPR3, GRID2, LAMP3, AFG2A, TMEM8B,
SKAP2, PIK3R5, RRM2, GPR37L1, LIMK1, GPR157, CLPB, ECHS1, GRAMD1A, NOXA1, TNNI3K, CLDND2, CFAP418, SPRY4, HSPA5, SGO1, STAM2, SLC4A7, ZBTB42, SCAP, HBE1, CREBBP, ABCD1, PSAPL1, TMEM9B,
WDR12, TBX4, STAU1, ARHGEF10L, NCBP2, IFT70B, TMX4, NKIRAS2, CYS1, TIGD7, UPRT, ZNF891, ADGRD1, TSC22D2, PHF7, PHF13, MATCAP1, UBXN7, DHX58, PAPOLG, TP53TG5, LYSMD2, NECTIN2, TRBV13, NR1H3,
ALKBH4, CYLD, SLA, ZNF665, PAFAH1B2, RASL10A, CAVIN3, ARL14, MED27, MPO, S1PR1, GDAP1, DHX15, MOB3A, ZNF792, SGPP2, TRIM26, RNF115, CTTN, SCP2, ATG2B, MFF, ABCF1, UGGT1, DERA,
LDAF1, HAAO, WDR59, NSMAF, NHLRC1, FHIP1B, LMO3, TAFA1, SLC1A1, ACBD4, SPMIP10, FKBP3, RPN1, ZFYVE27, DNAAF8, NAA30, RASAL2, PLEKHO1, CFAP52, CALCR, TMEM200B, STAP2, RAB19, ADORA2B, CHAMP1,
SLC41A2, PNPLA3, ONECUT2, MESP1, NEUROG3, IBTK, ZNF774, MRLN, STMN1, ZNF747, HOXC6, LRRTM3, ANXA2R, PTPRH, SPP1, R3HDM2, BLMH, EVI5L, RESP18, SDR42E1, ZSCAN2, GTF2H4, SLC25A3, PDCD10, APAF1,
GCNT1, EPHB2, PJVK, FBL, OAT, RNASEH2A, ALKAL2, KRTAP26-1, ZNF33A, ZSCAN22, LDB2, GPR141, PCGF2, XKR6, DOCK2, LANCL1, CNKSR1, ZMYND11, NFKBIB, ARSK, SLC16A7, SENP6, NAGS, ZSCAN31, PIGT,
MORN3, SERPINB6, EHHADH, PEX39, SRP14, ZSCAN10, EOLA1, ARIH2, SMARCA2, SHOX2, NCKAP1, CDH24, MAD2L1BP, LCA5L, EAF2, ANGEL1, TMEM200A, GPD1, DEFA6, MAN2C1, CXCL6, LGI1, ZNF579, SELENBP1, KLLN,
ADRA1D, CD58, ZNF121, MELK, APOO, SPEN, SAMD7, CHMP1A, DMRT2, PRAME, RAP2A, SLC45A3, MAPKAP1, CPSF4L, LRRC43, ALDH16A1, CDK5RAP3, TAF10, SEC16B, KHDRBS1, METTL16, PSEN2, LTBP2, PAGR1, SEPTIN12,
RAG1, MMADHC, TTLL1, PNLIPRP1, C2orf42, SRRD, FAN1, SLC38A7, CCN1, WDR72, SOX7, ZNF687, TRAPPC5, CPLX1, YAF2, IQCH, C2CD4C, CEBPG, CIMAP1C, RFESD, GOLIM4, ANO4, RTCB, NPL, KRT19,
SWI5, LYPLA2, SAMM50, EHMT2, WDR75, FAM174A, SOCS5, ABLIM1, WDR54, USP14, ZDHHC18, TBX3, ZNF554, SUMO2, CCDC194, THTPA, SEMA4D, LRRC37A3, STK4, MAP3K6, NONO, SIX2, DUSP10, TUBB2A, EFNB3,
GPR37, CCDC159, NMT1, MEFV, RENBP, PSTK, TJP3, PARP14, SAMD12, GLB1, CDHR3, MOGS, DHX57, RFPL2, ARC, CHST3, ZNF574, TMEM205, ERFE, XPO7, GABRB2, PUS3, UBE3C, MRPS14, DNAJC4,
RNF227, FHIT, IGLV2-33, CFAP36, PPP2R2B, GEMIN8, DYNLL2, ANKRD46, ZNF286B, FBXL17, CFAP54, LRRC72, PRSS45P, UNC13A, MFN1, FNBP1, P2RX7, PAN3, PDE8A, CEP131, HDAC4, EXOSC2, CUL9, METAP1, TKFC,
FRY, EXOSC10, SLC44A4, ANKMY2, NAA10, MYL5, MND1, AFAP1L2, UPP2, TSPO2, GATAD2A, RAB1A, WDR1, NMBR, SS18, DDIAS, INSL4, RHOBTB3, GUK1, TUBB2B, NPEPPS, ABCC1, ARMCX3, CCL24, FNBP4,
TEX52, BOD1, POGLUT1, DDX3X, CHD2, YIPF3, TNFRSF10A, KLHL8, RIMKLA, PALS2, NPC1, TEAD1, ACSL1, CLUH, GNMT, H1-10, ELP4, DGKE, MIA, MDFI, C5orf24, VSIG8, ADCY3, TMT1B, ATP5PO,
TBCC, CES4A, KBTBD6, CCDC150, TMED4, LIN52, SLC26A1, C4BPB, SAC3D1, ZC3H10, MTCH1, DPY30, AP3S2, METTL1, ZNF879, TMOD2, PPP4R2, WDR13, PUSL1, CRNKL1, ELAPOR2, CHST10, SMYD3, GNS, N4BP2L1,
RAB6A, MT-ND6, MEF2C, DPF1, VRK3, AXIN2, GMPPB, JSRP1, PCBP4, MSRB3, RALGPS1, IZUMO2, ZNF485, STYK1, CAPN12, FUNDC1, HAGH, CRYGS, C5orf15, PPP4R3B, TMEM185A, MBNL1, RCN2, IFNA2, THAP12,
ENGASE, THSD4, THOC3, CCDC184, KAZN, SGSH, KHDRBS3, XRCC6, SYCE2, TSACC, FAP, EGLN2, PI4K2B, RCL1, NBPF11, GATA6, CNGB1, SDF2L1, CTRB1, SCO1, UGP2, PTPN7, ZGPAT, AACS, PCM1,
SETD7, AGBL3, CEP70, SLC38A9, CBARP, SAV1, ZHX1-C8orf76, HS6ST3, FGF13, NECAB2, NSFL1C, SFPQ, PKN3, SOX2, LRRC63, ELMO3, MBLAC1, FAM20B, SRSF1, ZNF490, PGGT1B, ARHGAP33, GAS7, PTGIS, CNTNAP3B,
PIGK, ZNF185, FLVCR2, ALX4, LRRC8B, DTD2, SPTB, PRND, P4HA1, NTNG2, NHS, BLOC1S5, MARVELD3, MFAP3, ZNF74, CNOT3, TPD52, HSD17B6, ARL17A, YJU2B, TASOR2, TMA7, PPA1, SNRPD1, HSD17B8,
GIPC2, ZC4H2, TRIM35, SWSAP1, TMEM163, C16orf89, CCT4, DDB1, PTGR1, DDX60L, TMEM91, CDX2, RMND1, LIN9, CENPC, PDE6B, ZC3H12C, ERMARD, TMTC4, KIAA1328, EPG5, DENND2C, EEPD1, AKT2, TAF4,
CASP6, EFL1, PDLIM1, ENOPH1, KIAA1958, GULP1, SNAPC2, ZNF878, TTLL10, MCF2L2, MPV17L2, SNAPIN, ZFYVE28, SNAP47, STX12, SUV39H2, TIGD4, PRIM2, DACH2, HSPA8, KDM4A, KCTD11, PACSIN3, TCP11L2, AFMID,
CTNNA2, PIP4K2A, HEMK1, TMC5, HABP2, FAM32A, LDLR, GPR17, HAUS5, ACTMAP, STK17A, SRPRA, ATG7, NARS1, ARID5A, TAOK1, CMPK2, ZNF529, ARMH4, CFAP210, PRKAR1B, GADD45GIP1, CHAT, FOXB1, CLCN5,
NFAT5, AGMO, EML3, ESF1, INMT-MINDY4, IKBKG, RTN4, ASIC4, TEX261, PUS7, DDX19A, MYRFL, BEND7, IVL, CYB561, ADO, CHRNA1, HEATR6, ATRAID, CCM2L, AP1AR, SLC25A32, MRGBP, CDC40, ITGAV,
DELE1, POFUT3, MRTFA, TMEM201, RAB3GAP1, MUS81, H2BC9, TBX18, MAVS, SH3BGRL2, TRPM3, METTL14, DCAKD, PQBP1, AZI2, COG3, UBE2D1, INHBB, SLC12A5, CCDC66, ACBD3, CYP3A5, STOX2, HNF4G, HBG2,
ITGA6, ABL2, KCTD18, PARP10, ZNF283, SLC2A5, SIRPB2, SLBP, POP5, SLC30A1, HLA-DMA, RIPOR2, NAT14, LDAH, PACC1, ZNF486, DIPK1C, SNRPD2, INSRR, GLYR1, GABPB2, PRTG, ZNF618, RNF13, ZNRD2,
ZNF365, RNF220, SPTLC3, MDFIC, TFB1M, MAF, GSDMB, MRPL34, MAPK12, SLC22A17, SCD, CTC1, HDAC7, DSCC1, CCDC13, PODXL, SPACA9, CLIP1, PHPT1, KDM7A, PARP11, RPA2, SIRAL2, MMUT, RERGL,
NR2E3, LDLRAD3, SMIM30, CHMP1B, GSAP, EEF2K, HNRNPAB, EIPR1, LIG4, HJV, PTRHD1, ATM, DUOXA2, PCLO, SLC22A5, FAAH2, H4C1, PRR11, ATP23, RAP2B, CCT5, CDC42SE2, ANKRD55, C1orf216, AKR1D1,
ZNF684, BOK, CENPO, ZNF480, PEAK3, SLC46A3, YARS2, FOXP4, TBL1X, GNAQ, ID1, TAF6L, SLC16A10, FAM227B, C1orf94, ELF4, EME2, RPGRIP1L, FYRD1, PALB2, DAPP1, FZD8, DDRGK1, SEPTIN4, CEBPZOS,
LCP1, HEG1, NFKBIA, ZCCHC2, GLOD4, FKBP7, HACL1, GNG4, PLB1, RAB14, ARHGAP24, DACH1, TTLL13, CTU1, ZNF664, GPR87, DNAJA4, HMG20A, HOXC9, GALK2, NCF2, EVA1B, NCEH1, PLPP4, TRIM5,
INO80E, MAP2K3, TMEM150A, SVIL, PIK3C2B, NME2, PIWIL1, CASK, RPN2, EEIG2, ARHGAP15, ZNF606, MSANTD3, TMEM187, ZNF683, MKNK1, FAM78A, TEX26, PMM2, ACTN2, HNRNPK, HNRNPA3, KHK, SPX, ETV6,
AVL9, TMEM265, CRELD2, TCEA3, LRRC75A, TIGD5, TMPPE, IL1RAP, UCHL1, EIF1AX, PLAA, SLC67A2, CASTOR3P, PLOD2, CDK8, CACNA1B, DNAI4, NBPF1, GBP7, C3, RXYLT1, MTERF3, NGEF, SMOX, KLHL6,
FAM131C, DKKL1, AVPI1, FKBPL, LPGAT1, CDK6, MEGF8, GLRA2, CNTN4, PPARGC1A, ERC1, PNRC2, RGS21, OLFML2A, CALHM5, MGMT, ARHGEF3, REXO1, ENHO, ITGA8, ANKRD40, RBFOX2, ZNF329, MYO10, VAMP2,
HYAL3, PHTF1, SLC29A1, ZNF316, ESCO2, MLEC, ZNF76, ARL6, SLC39A7, HES3, NTAQ1, MPZL2, CYTIP, SEH1L, SRSF2, SCIMP, RPL3, UBE2I, EEF1AKMT4-ECE2, SNTA1, RGS10, GPR137B, PPP1R18, ZBTB6, CHPF2,
CNTLN, SRSF7, HELB, PPP6R1, LRATD2, SLC8B1, MAPK4, ANKRD6, RAB36, IGFBP7, CHRAC1, ADGRF2P, SREBF2, ZFP41, DYNLRB1, RNF144B, S100PBP, FBXO22, ACLY, CUL3, ZP1, PIERCE1, ELMO2, C1GALT1C1, CTSL,
LARGE2, BLOC1S2, DNLZ, ARFIP1, STMP1, SDC1, HARS2, FBXL6, ANO6, MYO15A, RAB3D, ALKBH3, MEA1, AFF4, DHX35, SHLD2, NUP50, PLA2G4C, MTERF2, RBBP8NL, CRYBG3, GIPR, CCDC51, KLF11, REXO4,
TSHR, BFSP1, EIF5, SAMTOR, ANKHD1, BMI1, H2AC21, KLHL18, HEBP1, UBE2R2, ZNF667, NOP58, UHMK1, TARS3, MIER3, MOCS1, MFSD8, CP, SLC35G2, RXFP4, ARL15, INSIG2, GRN, MSH6, LRRFIP1,
AP2A1, UNC13D, FBXL9P, C1orf21, CUL4A, APEX1, ANAPC15, MED12L, RBM18, AKR1B10, CLMN, BBX, MRPL36, LAMA3, BMPER, IMMP1L, TJP2, PIK3IP1, TRBV9, MYSM1, PPP2R2A, HSPE1, CERS6, MRPL57, CCDC47,
HTATIP2, DNAJB14, CUX1, CGNL1, TDP2, PROX2, TRAV14DV4, PTPMT1, POPDC1, CHRNA7, MIA3, ARHGAP11A, NRTN, GRIN2C, PIGN, DRICH1, C4orf51, HPCA, ZDHHC24, ALDH9A1, GALNS, ADAMTSL4, C1orf159, TPRA1, ACY3,
ANXA3, ERCC6L, EIF3G, COPE, TPM1, SH3GLB2, TPSG1, KCNJ9, RGS12, QDPR, MC4R, SPINK9, MDM4, JADE1, KCTD2, PANK2, NUCKS1, S100A13, DOCK8, ATXN10, CCER2, DRAP1, RCN3, RPUSD2, CEACAM21,
RNF4, OSTN, SSTR5, ACTL8, ELP5, TRMT10C, FGF9, HNRNPLL, DFFB, PRLHR, EHD1, MMP23B, COMMD2, ANLN, WDR7, APOC4, CTXN1, ILF2, NLRP6, CALML4, EEF1E1, TTPAL, EFCAB6, DNAAF6, BRWD1,
C1orf105, WHAMM, ODAD2, ST3GAL4, ATG101, SHFL, TBCA, TSPEAR, MRPL54, USP7, TROAP, MYLIP, TINAG, TRIM47, UBIAD1, PAXX, POLR3G, AKAP17A, ASCL4, GPR176, FOXRED2, ARHGEF26, SLCO4C1, BRMS1, RMI1,
ACER3, MAG, PAQR9, PMPCB, SLC2A9, MNX1, ACSL4, RRAGD, FN1, HDAC6, LIX1L, SPATA7, CIB4, BAP18, AMER3, TMEM234, TCEA2, RPAP3, ALAS1, NTAN1, RASAL3, RPLP2, ELOVL6, POLR1B, ALOX5,
MINK1, TRGV1, RIC8B, KIR3DL3, PSMC6, WDFY1, CROCC2, ARIH1, EPCAM, CD72, OASL, MTNR1A, XDH, PIGF, VMA22, MYO1A, CLASP2, ASPHD1, ECT2, COQ10B, ANKRD16, LCOR, TUBA4A, ANKRD10, CA8,
DNAJC5, VTI1B, MXD1, C14orf119, ARMC5, ZNF552, RBP5, AUTS2, PPP1R15B, ZNF625, NIPA2, DHFR2, DDX23, TMCC1, NFKBIL1, ARHGAP30, DLGAP5, TANC1, CCNB2, COPS4, PHAX, APLP2, TMOD4, RNF121, NCKAP1L,
WLS, ARID1B, RETSAT, VPS33B, TXNL1, PIK3CB, CTDSP1, ZNF782, ARHGAP31, TXNDC11, FAM111A, DDIT4L, PSMC2, GPX1, ZDHHC6, RASSF4, BBLN, LAX1, GDPD4, WDR18, ZNF440, ZNF385A, SLC51A, IKZF2, RARS2,
NCF4, LRRTM1, NAA50, WDR70, IYD, PARG, DNA2, PLSCR4, VPS4A, PLIN5, TRIM50, MAFF, RFC5, VWDE, ZNF460, GRAMD1B, GPR158, LRATD1, METTL23, KCNA2, KCNJ15, RPS18, HDAC10, PPP1R7, USP6NL,
LAMC2, HSPBP1, PTPN12, ITPKA, FHIP1A, KCNC4, KIAA0319L, OXR1, IL13RA1, MLLT1, FSAF1, APTX, MLLT6, RPS19, SNX10, PTPN2, COG6, MRPS18A, ARMC1, H2AC7, CHIT1, ERO1A, GLI3, RFX6, ZNF587,
PABIR2, MOGAT3, MPHOSPH9, KLHL23, DCC, MAPK1, ZNRF3, PRR18, PFKFB3, SLC9A3, CCDC28A-AS1, ADM2, IGKV5-2, CYP4F12, INTU, MARCHF3, RMDN1, PRAC2, DAAM2, TRMT13, MUC1, C11orf68, ZBTB4, CST6, EHD4,
CRYBG2, KRABD2, CILP, DHX29, TUBD1, TMCO6, SQOR, MB21D2, USP40, DEGS2, PRPH, DHRS7B, DAPK1, CDK18, RIOK1, GNL3L, ANXA1, OR5B12, LMAN1, INCA1, ATP6AP2, NAPA, POLB, IGSF9, ZNF33B,
SLC35C1, TUBA1B, RBM8A, NDUFV1, DALRD3, SETD4, NCBP3, RGL1, RNMT, ZNF689, ULK4, SLC24A4, DDX39B, DNER, PEX11A, DNAJC14, ATP5MC3, TINF2, KATNAL2, CCDC97, RAC2, IP6K1, RGS19, AP1S3, HEY1,
TEP1, RPL31, C1orf74, KCNK13, FMR1, CACNG2, PADI1, C8orf82, SLC33A1, EXOC3L1, TCEAL1, DGKA, TNNT1, CARS2, TRAPPC6B, MTHFSD, LMBR1L, VDR, TNRC18, TRAF4, BCL11A, CERS4, EFHB, CTCF, PTPRK,
GMFB, FAM89A, POMT2, RALGAPA1, HACD2, GOLPH3, ZNF253, ZSCAN12, ICA1, CAPN7, ACACB, BCL2L15, XPOT, C9orf43, COQ6, MTHFR, CHCHD6, NUBPL, AP2S1, GLIPR1L2, SLAIN2, ZNF212, PLA2G4D, CYP3A43, POU5F1B,
NUP62, FZD7, FCAMR, PDSS1, NIN, SLC25A10, TOR1AIP2, HUWE1, NRF1, PARK7, TNFRSF1B, RAB9A, RPL21, TRAV8-6, FBXO33, SLC7A9, NDST4, DNAAF11, SLC11A2, PIERCE2, FCSK, CDKN2C, MTHFD2, EPHA2, MTIF3,
TMEM168, PHF11, AFAP1, RPL27, PFDN4, RPL13A, GTPBP6, CHMP5, TET3, VANGL2, ZKSCAN1, FIG4, PRODH2, CSAG1, REEP3, LEKR1, TRAJ29, NIPAL4, TMEM184A, KCNJ16, CSTPP1, BNIP2, TSPAN7, CACNA1A, CCDC71L

Transcription factor: TFAP4 (transcription factor AP-4)
